# Triple A syndrome

Organism: Homo sapiens
Source: Enrichr library Rare Diseases AutoRIF ARCHS4 Predictions
Set type: genes associated with a disease
Resource: https://amp.pharm.mssm.edu/geneshot/

Genes (200):
PPM1G, EEF2, PES1, CDC20, SLC4A2, CYP21A2, MCM2, LMNB2, WDR5, SND1, CNOT3, PPP6R1, PSMD3, IPO4, LSS, STRN4, STIP1, CENPB, KDM5C, E2F1, USP5, BLTP2, EIF3B, FKBP4, ELK1,
P4HB, TRIM28, HNRNPUL1, MAZ, DHX37, GALNT2, THOP1, RAB35, CDK2, FBXL19, ATAD3A, NCAPD2, CALR, ILF3, CERS2, LARP1, PLK1, SMARCD2, PPIF, SLC1A5, MEN1, FOXM1, TPX2, CYP11B1, RCC1,
CHERP, CHTF18, RAVER1, HDGF, SMARCD1, EIF5A, SCAF1, SUPT6H, PRRC2A, SDF4, AP3D1, SLC39A7, SULT2A1, CIZ1, ISOC2, CLUH, NCLN, SMPD4, SMG5, CYP11A1, PIEZO1, GPS1, NCAPG2, LONP1, HIRA,
SART1, KHSRP, AP1B1, POR, PHRF1, IRAK1, SZRD1, SLC39A1, NR5A1, PHF19, CLPTM1, SCARB1, FEN1, CCAR2, SEC61A1, PRKCSH, EIF4H, NACC1, XAB2, ZNF598, DHCR7, HCFC1, PKMYT1, PKM, BAG6,
NOMO1, EPHX1, AKT1S1, NDOR1, UBA1, RCC2, SCAP, PRPF8, TAF15, SNRNP200, AARS1, SCYL1, GRINA, ST3GAL4, INCENP, CDCA5, NUP188, MCM4, PCNX3, CYP17A1, RPTOR, BSG, MOGS, KIFC1, UBE2S,
MCM5, FDXR, MYBBP1A, ANAPC2, ERF, U2AF2, SURF4, TRAP1, ADRM1, AKT1, AOX1, PRMT1, CHD4, RUSF1, APH1A, PPP5C, SENP3, CDK16, ZC3H7B, HNRNPL, MYBL2, PRPF19, AP1S1, DOT1L, AHCY,
NOC2L, SGTA, ATXN2L, PTPA, HNRNPAB, VCP, PTBP1, TRAF7, GRAMD1B, DDB1, SSRP1, ESPL1, TKT, GCN1, TUFM, LMNB1, SREBF2, CARM1, NECTIN2, FUS, CAD, ANKRD52, EIF3C, FDX1, MCM7,
INPPL1, TAOK2, RTEL1, RNF40, EIF4G1, LRRC59, TMED9, H2AX, UPF1, INTS1, VARS1, GANAB, SLC25A10, DDX11, NOP9, SCRIB, STAR, HSD3B2, LDLR, DDX54, SPAG5, RANGAP1, SRRT, NELFB, POLD1
